# phosphorylation

Organism: Homo sapiens
Source: Harmonizome dataset GeneRIF Biological Term Annotations
Set type: biological term
Association: gene-biological term associations from literature-supported statements describing functions of genes
Measurement: association by literature curation

The process of introducing a phosphate group into a molecule, usually with the formation of a phosphoric ester, a phosphoric anhydride or a phosphoric amide. (Gene Ontology, GO_0016310)

Genes (2582):
CTDNEP1, IKBKE, POLG, BARD1, PACS2, SPAG8, KCNE3, SRF, NMNAT1, GPD1L, GLRA3, PHOX2A, SMAD1, PPP3CA, YWHAH, TGFA, ESR2, RNF8, KAT2A, TAF1, ILK, BIN1, LRP1, TFAM, PDCD6,
NPFFR2, UNC5D, HDAC8, ATF2, P2RY14, NBN, TLR8, CCNE2, FCER1A, ITGAM, RRM1, DCTN1, YY1, PIK3C3, MAP4, CYTH2, CDCP1, EIF2AK4, MARVELD2, TFF1, FERMT1, SPTAN1, PLPP1, AR, TIFA,
GOLGA2, P2RX3, CSE1L, RHOU, NANOG, PIM3, SP1, CLN3, ACKR3, TNFSF10, ATG5, PTGER1, TFRC, DLC1, RANBP1, MIR205, FGFR4, DRD2, PRKAG2, RDX, MAD1L1, SAFB, FLNA, LGALS3, LIG4,
PCYT2, SEPTIN2, CKS1BP7, STMN2, H2AC20, DGKD, TRIP6, TNFAIP3, PTPN11, RPL41, SMC1A, PRKAR2A, SMARCC1, RGS13, APOB, MYH14, TNFRSF17, SPRED2, DYRK2, CHRNA4, CTPS2, CDK2AP1, LGALS1, S1PR3, TBX21,
PNPT1, MYCN, CCNT1, EFNA1, LBR, CILK1, SFRP2, GRPR, CD81, ZBTB16, ASAP3, MMP14, TJP1, TNFSF13B, MATK, LPXN, FAF1, PLK2, CC2D1A, FGF23, PFKFB2, SMAD6, FANCI, SCT, KRT5,
KSR2, SIGLEC9, PA2G4, FBXO42, PDCD1, AXIN2, TBK1, CYB5A, GRID2IP, IRF6, NDRG2, DBN1, PFKFB3, TBC1D4, TRAP1, MECOM, TYMS, PTPRB, XBP1, MFN2, MIR199A2, TNFRSF1A, MAPK10, USP7, ARAF,
NR1I2, PPFIA1, HNRNPC, SH3KBP1, SNAP23, GRIN1, HDAC3, CLEC4C, CCL21, PIK3R2, HNRNPA1, SERPINF1, AQP5, DAPK2, NUP214, SFTPA1, RPS6KB1, BID, TOPORS, SP3, PDLIM7, PPP2R5A, RAD9A, UCK2, KLF10,
APOE, CAMK2B, C4B, PTPRU, CHGA, MECP2, NSUN2, TMEM198, PML, MRAP, CCL2, ESR1, PNPLA2, PLCB1, ATP1A1, RIOK2, SSTR5, RBM17, MED1, PPP2CA, AMOT, DRD4, CDK4, JUP, PRKCI,
P2RY1, ARHGDIA, RAP1B, ICAM2, GNRH2, RPS6KA2, MTDH, GSK3A, CCND3, MCM3, MCM4, SMAD9, SLC9A2, NIPSNAP1, IKZF2, RHOB, SRCIN1, DUOX1, SLC26A3, SLC6A2, ARHGAP1, IL6, COPS5, EPM2A, HSPB8,
CDH1, TRPM4, FRS2, ECSCR, TRB, SEC24C, NCF2, PGRMC1, EGFR, SMC3, PRKD1, ATF3, TMSB4X, NPEPPS, HNF4A, TIAM1, CDCA5, AP2M1, CREM, MAP9, SMPD2, CHEK1, NCOA6, RBM7, PTGIR,
WNK4, PLXNB1, MIR136, ADAR, NR1H4, LUM, CDC14A, NOXA1, NAMPT, CD68, GBF1, GABBR1, EIF4A1, ATF6, CEP135, PAX3, RRN3, FRAT1, EIF2S1, MMP1, PLEK, FMR1, WASL, EEF2K, PROC,
FPR2, PER1, TICAM1, GLI2, ITGB2, DOT1L, DUSP12, MAP3K5, G6PD, WWC1, TRIM28, NPR2, RB1, STAT6, NR0B2, CAMK2A, CUEDC2, TP53BP2, PTPRZ1, PPM1D, MYH9, PLCB3, VDR, KHDRBS1, CAMK2G,
BAK1, GSPT2, CDK16, NHERF1, XRCC4, CFLAR, GPSM1, RNPS1, GADD45GIP1, INCENP, SOS1, MIR200B, USP15, HMGB1, ATF4, NFAT5, STMN1, TINF2, MST1R, PPM1A, PSMC3IP, ANP32A, CBLB, LINGO1, FOXM1,
PLD1, CLEC1B, SPRY4, ARFGEF2, DSN1, STAT5A, ADM, HTR2A, STEAP4, LGR4, VCL, PDPK1, TF, BUB1, NKX3-1, TCIRG1, PLEKHG2, FN3KRP, CKS1B, MIR181C, FBXW7, SMARCB1, DACH1, CST2, PPP2CB,
ANGPT2, PSMD4, JUND, ATP2B4, MAGEC2, GSPT1, CHCHD10, CD6, MRE11, FHOD1, KRT16, BRSK2, FYN, U2AF2, LYRM4, RGL2, SERPINE1, CCL5, SKP1, RAP2A, CD82, CDK3, PRKAA2, TYR, TDP1,
GFER, SELP, KEAP1, TYK2, TLR5, COIL, RUNX3, TP63, TNFRSF25, TRHR, CHN2, LPIN1, LIG1, MAP3K11, ALPL, JUN, CD200R1, PTPN9, CDC25C, RAB1A, MDM2, IGF2R, MAP3K10, NEK3, SUPT5H,
AKAP3, H3C15, PITPNM1, CSNK2B, GULP1, AMBRA1, RBPJ, MMP2, CAPN2, CXCL3, PTTG1, BMP15, FHOD3, KLRF1, HNRNPK, BRD4, TGFBR2, DBH, GRK5, HFE, CFL1, CD79A, CSF3, NDUFS1, CDK7,
MPZL1, CMPK1, SLC6A3, HDAC2, LAIR1, CDC45, ZC3HC1, LRRC7, MUC5B, WNT1, VIM, SIX1, FANCA, MAF1, PPP1R1B, EIF2A, BDNF, SSBP1, CTDP1, PDGFRA, MAS1, APLNR, MAPK6, IL21, SRC,
KLF2, MDM4, PDGFC, IGF1R, LHCGR, CBLC, SPTB, MAP2K4, ERBB2, GDF11, RP1, PRSS1, COL1A1, EIF2AK2, ACAP1, MAPKAPK2, FGFR1, LTF, HSPA1A, CPAP, GGA1, TWNK, SORBS3, LRP8, TRPA1,
PPP2R1B, CCNG2, MAP2K7, TNNI3, CELF1, SRI, PPP4C, TIRAP, SSTR1, SNCA, PTPN12, GSTP1, THOC5, BACE1, SYT1, MYH10, MCPH1, UBB, OPRM1, ACTR3, CD46, C3, PPIA, VHL, HNRNPL,
EIF4B, VSNL1, ACAT1, LRP4, ITFG1, SPDYA, DZIP1, ITGB1, MAPK4, SKA2, CD3G, SKAP2, AURKAIP1, ADIPOQ, AMPH, TAF10, ARFIP1, ITGB4, CSF3R, NOX4, IFNE, EMSY, AURKA, CDC37, OGT,
POU1F1, MICAL1, F11R, NUSAP1, S100A8, FANCD2, FLT1, MTOR, MEN1, BPGM, PIKFYVE, PPP1R13L, ECE1, TP73, CCKBR, NIPSNAP2, MAP3K7, RPS6, ALK, PPARG, LACRT, POLM, PRKACB, SOCS2, PASK,
FAM110C, CDK1, SIK2, DUSP10, SGO2, ROS1, CDKN2A, PRDX6, MYB, RYR1, SCYL2, PRPF3, COP1, HASPIN, GRIA4, ADAMTS1, PLK1, DDIT3, KHSRP, IRF3, HTRA2, SLC5A1, ZMAT3, ARNT, NFKB1,
TERF2, CSNK1A1, HDAC5, PDCD6IP, SCGB1A1, PACSIN1, HSPB2, STUB1, LLGL1, MAP1LC3A, WASF1, SPG7, RYR2, GRIK5, PLAT, AMOTL2, ORC2, ARR3, SERPINA1, C5, CARD11, H3C14, IP6K2, PTPN14, NRG1,
ACP1, CDKN1C, LNX1, EXOC6, TTN, APLN, AKAP6, HK2, NPR1, MLF1, SUMO1, NR3C1, NEDD9, MTUS2, PEA15, CDK14, NRP1, CRY1, CAPN1, PRKAA1, SLC26A5, OGA, CTF1, IRS2, MAPK7,
SQSTM1, ARF1, CDC20, EEF1D, ARFGEF1, IFNA1, MCMBP, KLC1, IDO1, H3C7, CCN5, RAPGEF2, ETS2, ITGA4, UIMC1, PEAK1, NFE2L2, SCNN1G, IREB2, OXSR1, FAS, PDGFRB, CTTN, NT5C1A, RPS6KB2,
ABCG2, CRMP1, DIXDC1, MAP3K1, KCNK3, SIGLEC8, MAGED1, BCAR3, TOP2A, TSLP, PLN, RTN4, CCNH, TRPM2, CXCR4, CORO1B, TNK2, MAP2, PTPRT, PRMT1, MRTFA, ITGA2B, BSG, BCAR1, BANF1,
PRDX2, ACE, BRSK1, RETN, GATA3, ABCA1, DYRK1B, MC2R, RASD1, VAMP7, GDF2, SLC25A14, NOS3, PTPRO, LTC4S, RPS6KA3, ADRA1D, PIM2, AGGF1, P2RY2, SEC31A, LIMD1, CAMP, GAS6, NCS1,
DDX5, JTB, NCF1C, MAPK9, CEACAM1, PFN1, TOP1, RXFP1, ABCA4, CA2, PHLPP1, STK17B, FKBP8, TH, DCN, NGB, RIPK1, NCOA1, GHRL, KCNQ1, CKAP2, PKLR, IGFBP7, RBX1, IL15,
TRAF1, AMER1, PALLD, HMGCR, STMN3, MAPK15, PREX1, IL24, SGK1, NOX1, GRK1, TLR3, MIR21, ALB, SHC3, CAPNS1, ITGA7, GRK3, TRPC3, CCN4, BDKRB2, ERRFI1, PPP2R2A, IRF7, POU5F1,
TP53, IL4R, GATA6, DUOX2, AGO2, CHMP1A, MYBL2, CRTC2, TXNIP, AKT1, TK2, CDC42BPA, GFM1, ABCB4, ARHGAP24, CNR1, SLC9A3, POLH, RABEPK, ALYREF, GSN, FPR3, S100B, TERC, PTPN13,
GAB1, RALGAPA1, TSC1, INS, ITGA3, CXCL8, GLRA1, CENPA, IL19, NEFM, FGFR3, LIF, IKZF3, PHF20, MAP4K1, GP1BA, HACD4, SYK, EPRS1, PPP1R3C, ADAM17, BANP, TNFSF13, FOXP3, PRKRA,
PIAS1, NOS2, TIMP1, PKMYT1, NDC80, SLC4A7, PCK1, PRKAR1B, RPS19, RPAP3, DNMT1, TYRP1, PAWR, CBL, PTK2, GNE, ROCK2, MDC1, CCL1, CD40, FASN, WWOX, FFAR1, TOB1, TREM2,
RRM2B, CDK18, P2RX7, MBP, ORAI1, CEP55, LSP1, PRKACG, DUSP8, INPP5D, NEK8, EHD1, ZFP36, DAB1, PDZK1, CSK, ZEB1, PDP1, RPS6KA5, PDGFB, KIF2A, NR4A2, GADD45A, KIF2C, PSEN2,
MAPK8, APAF1, GNAO1, VCAM1, KIT, CSTB, MCL1, SPHK1, OLR1, PPP2R5D, FHL1, RFC1, SHH, EIF2AK3, IDH1, TRIP10, CAMKK2, LRP2, PPM1B, PPP1CA, NR4A1, PRMT5, PCGF6, PAK4, AQP2,
DPYSL2, NEK11, GPSM3, FCRL4, NISCH, SNX1, SYT6, VTN, TACC3, PSRC1, TLR4, STIP1, USP37, GCH1, KCNH2, INPPL1, SMAD5, AQP1, ID2, PRELID1, CLEC10A, MYL1, RBP1, ARHGEF12, TARBP2,
NOXO1, IL7, CD74, ADRB1, PTPN2, NFATC1, ANPEP, VRK2, SCNN1A, CLDN3, PPID, PARG, SREBF1, SETMAR, CCNC, RELN, CHRNB2, SAMHD1, REL, PRKDC, TNS1, PHB1, STXBP1, RUNX2, TRIM6,
DUSP6, CASQ2, CDH2, FCGR3B, PPP3CB, NEDD4L, CALD1, VWF, CARD9, ABI1, PARVA, MIR503, RELA, MYBBP1A, CCNE1, TNC, SUMO3, PRKAR2B, CDKN1A, UBR5, LEPROTL1, NUAK2, CD274, SLBP, OSTF1,
HINT1, MASTL, ISCU, CYBA, SLC24A2, EP300, PKP2, HSP90AB1, SUFU, ADM2, RICTOR, CRH, FASLG, TANK, CHCHD1, PDX1, ENOX2, PACS1, PTGFR, KRT20, GNA13, CBFB, CNOT8, SH3RF1, CUL3,
DNAJB1, IKZF1, STAT3, SRSF10, PKIB, CCL3, YWHAQ, RPTOR, IGF2BP2, CMKLR1, IRS1, COX4I1, GTSE1, IL12A, TIGAR, REG1A, ERCC6L, PKM, RARB, IDS, NAGK, HNRNPD, ENPP2, NPHS1, RND3,
DIAPH3, ITPKB, EEF2, PPP1R15A, FYB1, CDK5, LATS2, VRK1, PRLR, GSK3B, NOTCH1, PRKAG3, IL1A, SELPLG, IL12B, CDC34, SLC12A2, RASGRP3, ATG14, IL16, PRKD2, IL17RA, CERT1, CD58, KAT2B,
MELK, TMPRSS6, CCAR2, MAPKAPK5, OSBP, DUT, STAT2, ATP7B, AKT2, CHRM1, PLAU, ACIN1, CARM1, RBL1, PRKAR1A, RARG, RALB, ITGB5, NRG4, CCNL2, EZH2, FER, MAD2L2, UCN3, GP6,
DRD3, CRYAB, WNK1, SMG9, HVCN1, F2RL1, SMARCA4, TRPM7, AKAP9, ADCYAP1R1, SLC4A4, VIPR1, ELAVL4, FKBP4, GRK7, YWHAZ, GNA12, SRPK2, ILF2, SLC4A1, LGR5, ATP5F1B, PPP2R1A, HSPA4, ARHGEF7,
TRAF5, HSPB6, BUB1B, SSH1, MEF2C, H3C11, CYP2E1, INO80, ATP1A2, SH2B2, NOL3, ROCK1, TLR2, NUCLEOLIN, DEK, ADRA2A, HSF1, TLN1, PRDX1, TRAF3IP2, EPOR, CHI3L2, ABL1, KLRK1, ROR2,
DLGAP5, BCKDHB, WRN, MYOCD, TOP3A, RPS6KA1, BATF, ID3, C1GALT1, HSP90AA1, NCDN, UBE2R2, ANGPT1, PSMD10, FOXO4, ULK1, KCNIP3, ERF, PDE5A, LEMD3, PTPN1, MIEN1, PIDD1, MCM7, PTN,
FSHR, CHMP3, HGS, SGK3, CEBPD, CAMK2D, PARD3B, ACVR1B, LAG3, IL10, REG4, S1PR2, MAPK14, FKBP1A, MARCKS, CTNNBIP1, CD2AP, SRSF1, EPB41, PPP1R2, CCNT2, TRIB3, OPTN, PRPF19, HPSE,
CETP, CTNNA1, ABCF1, STXBP3, RGS16, DUSP22, KCNB1, CASP9, MYBPC3, NOS1, F3, IL2RA, UXT, IRF2BP1, SMAD7, EPAS1, SPAST, NOC2L, F5, HIF1A, ALOX5, PTPRQ, MIR10B, IL1B, MUSK,
NEDD4, PPP2R2B, KLF4, GCK, FZD5, NUP98, IFIT3, CDK12, ZAP70, DLG1, NOTCH3, GADD45B, PTPRC, AXIN1, NELFCD, PI4KA, EPS15, PDCD4, CDK11A, TPD52, HSP90B1, B4GALT7, CD40LG, OSBPL9, SMURF1,
PLK4, PCMT1, RAD51, CAV1, GFPT1, NCOA3, PTPN6, L1CAM, TAB1, CCND2, CENPE, GRB10, ATP5IF1, MAP3K8, MMP3, XRCC1, CITED1, CGB3, PLAUR, GAB2, CDK19, ITGA2, GHR, GPR15, PROM2,
NCF4, IL2RB, TGFB1, CCL22, OPRD1, BMP2, PPP1R1A, DCP1A, MIR34A, BBC3, RASSF5, DOK2, HSH2D, OTULIN, LATS1, SENP3, IRF8, MAFA, CASR, RAP1A, RAPGEF1, MT-TH, PHB2, DMTN, SF1,
HNRNPU, SPEN, ANAPC4, ALOX15, USP1, UGT1A7, MOB4, KARS1, TTK, GRID2, CRP, RAP1GAP2, IFNG, PRPH, XPA, RBM5, NR1H2, RPA2, TSPY1, C1QBP, DGKA, DYNLT1, CACNA1B, MAPT, PAX5,
LEPR, ENO1, YAP1, CSF1, PPRC1, HDAC6, FURIN, SPAG9, DICER1, STOX1, KCNE1, MKNK1, PRKAG1, GLS, FOS, SMAD2, IFNAR1, PGD, IL23A, DDR1, BAD, ANXA6, SMARCD3, ITK, DBF4,
CD36, MAL, JAK2, MEP1A, MIR23B, ASF1A, LRP6, ELAVL1, VPS4B, STK3, CACNA1C, DSG3, KCND3, EPO, PXN, HCK, CD244, MCM2, MAD2L1BP, PDE3A, NCOR2, RAD21, PPP1R13B, SREBF2, CIITA,
SPATA13, RMDN3, CYP17A1, THBS1, PF4, TNNC1, TUBA1A, EMP2, IL17A, SAV1, SUB1, TTI1, SRSF6, PARD3, METAP2, TGM2, GMFG, TRPV5, GAST, RANGAP1, SSTR2, TRIM24, IRS4, INPP4B, STK39,
EGLN2, IGF1, SMAD4, NTN1, S100A6, CALM1, ARPC1B, DCK, SPHK2, FUS, H2AX, FEN1, ADRB2, CASP8, DNM2, DOK6, SHC4, FOXO1, ARRB2, PSMD11, ASF1B, BMP7, GDNF, LCP2, LTB4R,
PNCK, BLM, TNFRSF11B, FHIT, PTH, CTPS1, SKA3, HAS1, JAK3, AKT1S1, PTPRF, ARFIP2, GRIN2B, NUP62, SNORD71, HDAC7, CHI3L1, LCP1, MAPK1, HDAC1, WDFY2, SH3PXD2A, CAMK1, FGFBP1, TFPI,
PPP1CC, MIR424, PELP1, UCN2, NEK2, WASF2, EIF4E, IL20RB, FLI1, TBXA2R, CLEC4A, TNKS, EIF2B5, ZNF239, NFE2L1, KDM1A, PDCL, IRF2BP2, CNP, CSNK2A1, RASEF, ANXA1, CDK15, EIF6, ERBB4,
CD5, NHLRC1, CLSPN, OPA1, RNF41, YWHAG, SMAD3, PRKCG, MARK2, EGLN3, PLCL1, GRP, PTP4A3, AGTR1, DVL1, ARHGAP35, UBE4B, NDRG1, FADD, CDCA8, PRKCQ, HABP2, NDEL1, IRF1, STH,
GPI, FAT1, SACK1A, ERN1, LEP, ARHGEF1, TAF7, CLDN5, BRCA1, SLC12A3, HSD11B1, HLA-B, SNRPB, MIR330, LRRFIP2, DRD1, DUSP4, FN3K, MSTN, TFR2, CAPG, MRGPRX2, UNC5C, S100A9, BIRC5,
YWHAE, AGT, EZR, SEC62, RPLP2, MME, IL10RA, PER2, H1-5, METTL17, MALT1, GNA11, ARHGEF18, GRB2, LCN2, AKAP8L, AREG, KCNMA1, TCERG1, TAL1, HTR4, DDIT4, PINK1, KRAS, ATIC,
TPM1, ENG, POLD3, RAD52, TRAF4, NSD1, COL17A1, ADAM15, PPARGC1A, SERPINC1, RASSF2, PDE8A, CCR5, AK7, TRPV1, DAG1, CDC42, ARHGDIB, CASP7, CDK5R1, APBA1, BCL2, LAT, SNCB, CDC7,
SULT1E1, AVPR2, TAOK2, KRT18, C3AR1, KSR1, SORL1, PINX1, HAS2, STK4, CUX1, ACVR1, TMEFF2, BLNK, CHRM2, PSMC5, NCSTN, CLDN4, NDUFB10, DOK1, PBK, HNF1A, PRKAB1, DAP3, ISYNA1,
CBX1, TREM1, DMP1, MAPRE1, CCR2, IGF2, PI4KB, RTKN, GNAQ, SLC2A4, TNNT2, CD177, CTNND1, SLC1A2, CDX2, SIN3A, PRKD3, CDKN2D, BCL2L1, PRKCA, SARM1, MUC4, DSCAM, CDC27, FECH,
OTUD5, GTF2E1, IL18, SIGLEC5, NCF1, PKD2, ELMO1, PPP2R3A, GRAP2, IL7R, CD44, TMSB10, MKNK2, PRKACA, DCAF7, USP6NL, RAD18, TERT, DUSP1, LAMC2, GPX4, DNAJA3, SOCS3, GRB7, PPP1R14A,
EDN1, NR2C2, AHI1, PTGS2, KCNIP4, SACK1B, CR2, UNG, ESPL1, RGS10, PTHLH, MAPK3, ARL2, DPP4, H3C2, GRIK2, CXCL12, GPS1, PAG1, SIKE1, H1-1, TTF2, CD33, RNASEL, PPP2R5E,
MACROH2A1, PDE4D, CSNK1D, MAP3K20, LMNA, SUPT16H, CYCS, PGF, RAD50, CTSK, ATP2A2, ECT2, SLC40A1, GRK6, IKBKG, ESRRA, PGR, SIAH1, SMG1, PLSCR1, CAP1, ELF3, NTRK2, EEA1, PDK2,
APP, CSPG4, RAB4A, KCNQ4, NF1, GNPTAB, PLD2, DISC1, KCNJ2, PPP1R9B, ICAM1, CYP19A1, WDR48, BIRC7, FBXO5, RILP, SH3BP2, MGP, NFKB2, G3BP1, GPLD1, GABRA4, RHOV, FRAT2, SLC11A1,
SYNCRIP, KIR2DL1, PRSS50, ZFYVE16, S100A10, STAT4, HBEGF, HMOX1, MAPK8IP3, CSNK1E, AIMP2, RALGAPA2, FERMT3, RAB8A, PIK3R1, KCNK18, WNT3A, APPL1, EXOC4, ABCB1, RAPGEF3, ADRA1B, SEPTIN7, NR2F1, ZNF420,
BAIAP2L1, GAPDH, MADD, NIBAN2, GRK2, PARD6A, CD247, GP1BB, IBTK, NOD2, GTF2H4, TUBG1, RHOC, PIM1, ANGPTL3, TAGLN2, STIM1, PLD3, SLC25A27, NOD1, ACTN4, TRPM6, BNIP3, PSEN1, TNK1,
RBP4, PDLIM1, AHSA1, NECTIN1, TAB2, LRRK2, DCBLD2, FGF1, PPP3R1, PIWIL2, PIN1, NFIC, MT-TL1, IL18RAP, WDR5, E2F3, PPFIA4, AIMP1, TICRR, SIRPA, RAB11FIP2, BECN1, AICDA, KLF6, BAG2,
UCN, NONO, ACTG1, RABEP1, IRF4, RAN, FLT4, CCND1, CCN2, HOXD10, TLR7, PF4V1, MPV17, NMNAT2, IL4, PRKCB, MAP2K1, ADPGK, RPS6KA4, TMPO, MIR155, SRSF11, VAPA, ETS1, NPC2,
H1-3, CORO1A, EXOC3L2, AKTIP, ENAH, LIPE, NRBP1, ATP1B1, EMD, CUL1, CXCL2, SELL, RIPK2, BMPR1A, RNF7, KCNJ1, VAV1, ITPKC, F13A1, ARHGAP33, DPYSL3, RALA, H1-4, NEDD1, TRIOBP,
HAMP, TRPC1, GTF2B, CAT, NLK, WNT5A, GDF15, FZD7, GAD2, FBXL12, RALBP1, ATF7, MAP2K2, GPAT3, TCF7L2, SUMO2, VCPIP1, SLC25A33, PALD1, EGF, HCLS1, RBM38, RAC1, ATXN3, DYRK3,
MAVS, ILF3, CCT3, TPPP, ACTA1, EXOC7, MET, BMI1, CDK2, GLO1, SLC6A12, PTPRK, PRKCH, OSR1, PROS1, PTPRJ, GABRA1, BTBD10, ECHS1, DAPK1, TELO2, DEFB103B, CTBP1, RIGI, CGGBP1,
PI4K2A, RASSF1, GCNT1, KIF3A, DAXX, SIRT2, MLC1, BRIP1, S1PR1, GRB14, HRH1, PTK6, ITGAV, STK26, CCR7, LPAR2, TERF1, RPS3, SLC7A1, CIRBP, IVL, ELK1, ICAM4, MMP9, RCHY1,
KALRN, STRN, TXNDC17, SRMS, BCL2L11, NFATC2, APC, TEK, CANX, DBNL, RACK1, HAVCR1, CCNY, KAT7, HTT, ANKH, TSSK3, CLSTN1, CAV2, PPM1F, CYBB, SSBP2, CLASP2, SLC9A1, HIPK2,
RHEB, SELE, SH2D2A, CEBPB, GATA2, APRT, GABRG2, SCRIB, NF2, NCKIPSD, MITF, MVP, HSPA8, STX5, RANBP2, ANK3, CRKL, APEX1, CDH13, MCOLN1, STX16, TNFRSF10B, UGT2B15, IGFBP1, PLA2G4A,
HCN4, ABI2, PPARGC1B, SNAI2, STK38L, IRF5, ATN1, NCK1, PTPN22, FKBP5, GPC3, BMP4, SEMA4D, LPAR3, BCL10, PRKG2, CFL2, MAP3K14, RHOA, ARRB1, XPO1, LIMK1, GJA1, SIRT3, DGCR8,
SIRT1, GGA3, PPP1R16A, TP53BP1, MAD2L1, SSBP3, CDK5RAP3, ACACB, ITLN1, EIF4ENIF1, BCR, MAPK11, SMARCAL1, PTK2B, ACTN1, RPSA, PDCD5, LAMA5, FAM9C, HRAS, BTRC, ERBB3, HSP90AA2P, CETN2, MAPK8IP1,
CDT1, UBE3A, PIN4, PLSCR3, ATP2C1, ACTB, ATRIP, CXCL11, TRAF6, RAP1GAP, ARAP1, DVL2, VAV3, PRR5, KIRREL1, CARD10, F2R, DYRK1A, IFNB1, EIF4EBP1, H4C16, MUC1, MIF4GD, EIF4G1, NPHP1,
PGAM1, LIN9, SDC4, BMF, ATM, SOCS1, OGG1, RAD17, OLA1, ITGAX, TESK1, ETV6, TGFBR1, ITGB7, C5AR1, EFNB1, TPH2, LYN, GH1, HSPG2, LAX1, CAMKK1, AKT3, TRPC6, ATXN1,
ACTR2, FCGR2A, DLG4, MAP2K6, KLRG1, RIPK3, TEC, LEPROT, SDCBP, KCNK5, LAMTOR5, PTGIS, BEST1, TYMP, PNKP, SRPK1, CLECL1, SCN5A, JADE1, GRM5, TRIB2, ITGA6, PPP5C, RAB2A, NGEF,
CXCR1, CLIP1, ERP29, SLC12A1, EGFL7, PDHB, STARD10, IL5, DLX2, TFF3, PAH, NCAPD3, BMPR1B, AK8, PRKCD, AP2B1, NRL, PNPLA8, KCNJ10, MAPK12, MIR146B, CD151, CDK6, MNAT1, PIK3R6,
ARF6, E2F1, TRPV4, UPF1, STAT5B, IGFBP3, CHKA, ABCC11, TLR6, RASGRP2, HRH2, ADD2, DAB2, RUVBL2, ADCYAP1, PKD1, IGFBP5, CAMK4, CLTC, PDE3B, STAM, TLK1, IQGAP1, DFFA, MXD1,
LRP5, SLC12A5, POLR2M, TMPRSS9, PRKCE, CAPRIN2, ACE2, ARHGEF6, MIR200C, APOBEC3G, RET, GABARAP, TWIST1, B4GALT1, SORBS2, PECAM1, NPM1, KAT5, PRKG1, ADORA2A, EXO1, F2, MAP3K12, PPP1R12A, CDK9,
NR5A2, ATF1, HMGA1, NRF1, MIR198, SPN, BRCA2, POLQ, STK11, JAK1, GMNN, IL3, SLC8A1, CRTC1, GSTA4, PIK3CG, SEC14L2, IL2, AJUBA, BTK, HAVCR2, DTL, MIF, FOXO3, KMT2E,
STRAP, ADORA2B, ZNF148, BAP1, TUBB, PARP1, MST1, PLA2G6, ARHGEF4, EPHB2, SLC6A4, IL6R, IRAK1, HIRA, CSF1R, PRKCZ, DTNBP1, JPT1, NUMA1, ADD1, GLI3, LEF1, OGFOD1, XDH, CD48,
PAK1, ACACA, HDAC4, UGT2B7, GYS1, TACR1, MYBPH, TARDBP, PHLPP2, SLC25A4, ASB2, NUMB, OPRL1, MARCKSL1, TRIO, DNM1L, SHC1, CCR1, DDX3X, BDKRB1, CDKN1B, GIT1, RCAN1, APOH, FLT3,
H1-2, CCNB1, UGT1A1, CEP250, FH, GPX1, DHPS, CEBPA, UHMK1, RIC1, SNCAIP, PIK3AP1, CREB1, NTS, SEC63, ACKR2, VEGFA, KCNK9, STIL, PKN2, OXT, P2RY12, ATG9A, SET, KNL1,
VAMP2, SPI1, PABPC1, VCP, RAB11FIP5, FANCM, ZMYM2, HSPA5, KDR, SIAH2, PTMA, YTHDC1, FOXC2, SDC1, PRNP, CCDC88A, NSF, TCAP, BAX, SOCS6, MYLK, EIF4EBP2, KRT8, CCL20, KLK1,
CBX5, NEK9, PEG3, MLH1, ITGB3, USP25, SCNN1B, PTEN, GCHFR, ANAPC5, CXCR2, BRAF, MAFIP, ACTA2, IL2RG, FJX1, AHCYL1, PGM1, CDC5L, STAG2, WAS, SOD1, BIRC3, ERCC3, CD14,
DGKZ, MAP2K3, TNF, LTB4R2, FPR1, EIF3E, SH3GLB1, NODAL, OSM, NCOA2, EPHA2, PTPA, CREBBP, RPAP2, CCNG1, LTBR, GRIN2A, BMP6, HIP1, CD28, RUNX1, RAF1, CHUK, PLIN1, HOXA7,
PKN1, MYL12B, CSNK2A2, PIK3CA, TBC1D1, GAD1, PIH1D1, PPP1R14D, KITLG, MSN, VPS33B, POU2F1, SATB1, CTH, FTO, VIPAS39, H3-4, OXTR, CASP3, AQP4, S100A11, PAK2, MTMR2, TRIM4, PI4K2B,
CFTR, DYNLL1, MLXIPL, SKP2, TCF7, FRY, SRSF2, CDK20, TSC2, FANCE, GLRB, NUP107, CYLD, RANBP3, SNAI1, CABYR, MPHOSPH8, VIL1, MYOD1, NHEJ1, POLR2A, LIMS1, NR1H3, AIRE, FAM3B,
ST13, EGLN1, TNNI1, IDE, PIP5K1B, FXYD1, POSTN, LY96, PLTP, DOCK10, MUTYH, FFAR4, IL6ST, RBL2, ACHE, ALCAM, LAMTOR3, UGT1A10, ADORA1, RASA1, FLRT1, MAP3K3, NTRK1, TOPBP1, MAPRE3,
TRIM32, GPHN, DOCK1, SNAPC4, WEE1, AIFM1, STAP2, DCT, ZG16B, STING1, SUGT1, CDK8, RPA1, MYD88, ACVRL1, CXCL10, BCL2L12, VEGFC, DCLRE1C, ATR, RHOBTB2, INSR, NCF1B, NR3C2, MAP3K4,
PRL, FCGR3A, AHR, TRAF2, NUP160, SH3PXD2B, IPMK, CNKSR1, SKI, INHBA, GDF9, HSPB1, CRK, DUSP16, DHX9, CASP6, RARA, IRAK1BP1, PRC1, EGR1, PDE4A, RBCK1, NUDC, RHBG, ID1,
PDHA1, NEDD8, ARHGEF9, TAOK1, UBXN2B, IKBKB, POLA1, DELEC1, AK1, STK38, DKK3, CCNA2, IRAK4, IL32, SSB, UBE2C, ALPK1, LCK, TRPC7, OCLN, MYC, EEF1A1, MYL2, FGF2, TPP1,
ITGA5, STK24, CHMP2B, SLC22A5, MPRIP, TAF9, BAIAP2, THEM4, PTPN23, DSC3, SYAP1, APBA2, SGO1, APBB1, CYP3A4, MIR17, CRHR2, CDC25A, DAP, EPS8, CTNNB1, NUB1, NUAK1, ANXA2, MAOA,
TRIM21, STAT1, KIF4A, USP8, NCOR1, HGF, MSLN, PLG, NDUFS4, TGFB2, DVL3, OPRK1, DKK1, IL31, TM4SF5, SLC22A6, RXRA, BRS3, PLCG2, EHMT2, SNAPIN, TCL1A, FOXA2, FGFR2, CNTROB,
MARK3, RNF31, ANTXR2, FN1, F2RL2, HERC2, CHEK2, NEFH, CDC6, EFHD2, YBX1, WASF3, FERMT2, MAPKAP1, SH2D1A, BRF1, NEU1, GP9, CD63, MYO10, EDNRA, PTAFR, ITPR1, NOX5, SCN9A,
MMP10, IL13, SKA1, PLCG1, GCM1, BAG3, CDH5, SPP1, HMGA2, CASP2, EIF2B4, MNT, NEFL, VASP, CCN6, CDC25B, RGS18, ZBTB33, KHK, XRCC3, VPS39, CD79B, DNAJC3, SMN1, LGALS9,
FUNDC1, NFKBIA, BMPR2, LASP1, MPL, LYRM1, PPM1G, TLR9, SDHA, BCHE, KCNC4, CKAP5, LPAR1, PLK3, RIPK4, GNAI1, STX4, ZFYVE9, AURKB, CDKL5, PRKN, SYNJ2, TFEB, RBBP8, KCNJ3,
CSN2, SPRY2, STK10, KCNK2, SOD2, RCC1, EFNB3
